Organism: Homo sapiens
Source: miEAA, miRTarBase mature

microRNAs (44):
- hsa-miR-3198
- hsa-miR-8055
- hsa-miR-6809-3p
- hsa-miR-5196-3p
- hsa-miR-6875-3p
- hsa-miR-8082
- hsa-miR-4639-3p
- hsa-miR-1252-5p
- hsa-miR-4742-3p
- hsa-miR-143-3p
- hsa-miR-630
- hsa-miR-6514-5p
- hsa-miR-6501-5p
- hsa-miR-6794-3p
- hsa-miR-3655
- hsa-miR-1267
- hsa-miR-4718
- hsa-miR-145-3p
- hsa-miR-129-5p
- hsa-miR-942-5p
- hsa-miR-1304-3p
- hsa-miR-124-3p
- hsa-miR-6500-3p
- hsa-miR-4309
- hsa-miR-4770
- hsa-miR-941
- hsa-miR-6740-3p
- hsa-miR-6088
- hsa-miR-4534
- hsa-miR-1537-5p
- hsa-miR-511-5p
- hsa-miR-1289
- hsa-miR-4719
- hsa-miR-367-5p
- hsa-miR-744-3p
- hsa-miR-3692-3p
- hsa-miR-3914
- hsa-miR-4423-5p
- hsa-miR-4753-3p
- hsa-miR-4294
- hsa-miR-26b-5p
- hsa-miR-4708-5p
- hsa-miR-4999-5p
- hsa-miR-3664-5p

microRNA set: LRRC2
